Organism: Mus musculus
Source: Gene Ontology annotations
Aspect: biological process
Evidence codes: IBA biological aspect of ancestor; IEA electronic annotation; ISO sequence orthology

Genes annotated directly (4):
- Clasp1 (CLIP associating protein 1): involved in, IBA; ISO
- Clasp2 (CLIP associating protein 2): involved in, IBA
- Kpnb1 (karyopherin subunit beta 1): involved in, IEA; ISO
- Nusap1 (nucleolar and spindle associated protein 1): acts upstream of or within, ISO PMID:12963707 | involved in, IEA; IBA

Further genes annotated to more specific terms (37):
- Hdac3 (histone deacetylase 3)
- Misp
- Bccip (BRCA2 and CDKN1A interacting protein)
- Mcph1 (microcephaly, primary autosomal recessive 1)
- Enkd1 (enkurin domain containing 1)
- Mapre1 (microtubule-associated protein, RP/EB family, member 1)
- Dctn1 (dynactin 1)
- Numa1 (nuclear mitotic apparatus protein 1)
- Itgb1 (integrin beta 1 (fibronectin receptor beta))
- Nsfl1c (NSFL1 (p97) cofactor (p47))
- Dynlt1b (dynein light chain Tctex-type 1B)
- Gpsm2 (G-protein signalling modulator 2 (AGS3-like, C. elegans))
- Spry1 (sprouty RTK signaling antagonist 1)
- Gpsm1 (G-protein signalling modulator 1 (AGS3-like, C. elegans))
- Ndel1 (nudE neurodevelopment protein 1 like 1)
- Nde1 (nudE neurodevelopment protein 1)
- Plk1 (polo like kinase 1)
- Spry2 (sprouty RTK signaling antagonist 2)
- Pkhd1 (polycystic kidney and hepatic disease 1)
- Ccdc66 (coiled-coil domain containing 66)
- Cenpa (centromere protein A)
- Fgf10 (fibroblast growth factor 10)
- Cdk5rap2 (CDK5 regulatory subunit associated protein 2)
- Htt (huntingtin)
- Ankfn1 (ankyrin-repeat and fibronectin type III domain containing 1)
- Kat5 (K(lysine) acetyltransferase 5)
- Ndc80 (NDC80 kinetochore complex component)
- Inppl1 (inositol polyphosphate phosphatase-like 1)
- Zw10 (zw10 kinetochore protein)
- Spdl1 (spindle apparatus coiled-coil protein 1)
- Ubxn2b (UBX domain protein 2B)
- Gja1 (gap junction protein, alpha 1)
- Pafah1b1 (platelet-activating factor acetylhydrolase, isoform 1b, subunit 1)
- Arhgef2 (Rho/Rac guanine nucleotide exchange factor 2)
- Sapcd2 (suppressor APC domain containing 2)
- Pax6 (paired box 6)
- Mad2l1 (MAD2 mitotic arrest deficient-like 1)

GO term: establishment of mitotic spindle localization
The cell cycle process in which the directed movement of the mitotic spindle to a specific location in the cell occurs.
Identifier: GO:0040001
Synonyms: establishment of mitotic spindle localisation; mitotic spindle positioning; mitotic spindle positioning or orientation; spindle positioning involved in mitotic cell cycle
Parent terms: is a establishment of spindle localization; is a microtubule cytoskeleton organization involved in mitosis
Child terms with annotated genes: establishment of mitotic spindle orientation (37)
